Disease: hyperekplexia 3
Species: Homo sapiens
Database: Rat Genome Database disease ontology annotations
Description: A hyperekplexia that has material basis in homozygous or compound heterozygous mutation in the SLC6A5 gene on chromosome 11p15.
Identifier: DOID:0060698
Synonyms: HKPX3; SLC6A5-related condition
Parent terms: is a autosomal dominant disease; is a autosomal recessive disease; is a hyperekplexia
Evidence codes: IAGP association of genotype and phenotype; ISS sequence or structural similarity

Genes annotated directly (1):
- SLC6A5 (solute carrier family 6 member 5): IAGP from ClinVar; IAGP from OMIM; IAGP from ClinVar PMID:14622583; 7 more
